# galactokinase activity

Organism: Mus musculus
Source: Gene Ontology annotations
Aspect: molecular function
Evidence codes: IBA biological aspect of ancestor; IDA direct assay; IEA electronic annotation; ISO sequence orthology

Catalysis of the reaction: D-galactose + ATP = alpha-D-galactose 1-phosphate + ADP + 2 H+.

Genes annotated directly (2):
- Galk1 (galactokinase 1): enables, IDA PMID:10915771; IDA (part of beta-D-galactose catabolic process via UDP-galactose, Leloir pathway) PMID:10915771; IDA (occurs in heart) PMID:14741191; IDA (occurs in liver) PMID:14741191; 7 more
- Galk2 (galactokinase 2): enables, IEA; IBA; ISO

Identifier: GO:0004335
Parent terms: is a phosphotransferase activity, alcohol group as acceptor; is a carbohydrate kinase activity
